Mxi1 (MAX interactor 1, dimerization protein) (part 2 of 2)
Mus musculus, TFLink, small- and large-scale evidence

Targets, continued:
Mrpl37, Mrpl38, Mrpl39, Mrpl41, Mrpl43, Mrpl44, Mrpl45, Mrpl46, Mrpl48, Mrpl53, Mrpl55, Mrpl57, Mrps10, Mrps11, Mrps12, Mrps14, Mrps15, Mrps17, Mrps18a, Mrps18c, Mrps2, Mrps21, Mrps22, Mrps24, Mrps25,
Mrps26, Mrps30, Mrps31, Mrps33, Mrps34, Mrps35, Mrps5, Mrps7, Mrps9, Mrrf, Mrs2, Mrtfa, Mrtfb, Mrto4, Msantd2, Msh3, Msh6, Msl3, Msmo1, Mst1, Msto1, Mt1, Mt2, Mta2, Mtarc2,
Mtbp, Mtch2, Mtcl2, Mtcp1, Mtdh, Mterf2, Mterf3, Mterf4, Mtf1, Mtf2, Mtfp1, Mtfr1, Mtfr1l, Mtfr2, Mtg1, Mtg2, Mthfd1l, Mthfsd, Mtif2, Mtif3, Mtmr1, Mtmr12, Mtmr14, Mtmr2, Mtmr6,
Mtmr9, Mto1, Mtor, Mtpn, Mtr, Mtres1, Mtrex, Mtrr, Mttp, Mturn, Mtx1, Mtx2, Muc1, Mul1, Mus81, Mvb12a, Mvb12b, Mvd, Mvp, Mx2, Mxd3, Mxd4, Mxi1, Myb, Mybbp1a,
Mybl2, Myc, Mycbp, Myg1, Myl12a, Myl6, Myl6b, Mylip, Myo18a, Myo19, Myo1c, Myo1d, Myo1g, Myo5a, Myo9b, Mypop, Myzap, Mzb1, Mzf1, Mzt2, N4bp1, N4bp2, N4bp2l1, N4bp2l2, Naa10,
Naa12, Naa15, Naa16, Naa20, Naa30, Naa35, Naa38, Naa40, Naa50, Naa60, Nab2, Nabp2, Nacad, Nacc1, Nadk, Nadk2, Nadsyn1, Nae1, Naf1, Naga, Nagk, Naglu, Nagpa, Naif1, Nampt,
Nanos1, Nanos2, Nanp, Nans, Nap1l1, Napa, Napepld, Narf, Nars1, Nasp, Nat10, Nat8f1, Nat9, Natd1, Naxe, Nbas, Nbdy, Nbr1, Ncapg2, Ncbp1, Ncbp2, Ncbp2as2, Ncdn, Nceh1, Ncf1,
Nckap5l, Nckipsd, Ncoa2, Ncoa4, Ncoa5, Ncoa6, Ncor2, Ncs1, Ndc1, Ndc80, Ndor1, Ndrg1, Ndrg3, Ndufa10, Ndufa11, Ndufa13, Ndufa3, Ndufa8, Ndufa9, Ndufab1, Ndufaf1, Ndufaf2, Ndufaf4, Ndufaf5, Ndufaf6,
Ndufaf7, Ndufaf8, Ndufb6, Ndufb7, Ndufb8, Ndufs1, Ndufs2, Ndufs3, Ndufs4, Ndufs5, Ndufs6, Ndufs7, Ndufs8, Ndufv1, Ndufv3, Nebl, Necab3, Necap2, Nectin1, Nectin2, Nedd1, Nedd8, Neil1, Neil3, Nek1,
Nek2, Nek4, Nek8, Nek9, Nelfa, Nelfb, Nemf, Nemp1, Net1, Neu3, Neurl1b, Neurl2, Neurl3, Neurod4, Nexn, Nf1, Nf2, Nfat5, Nfe2l1, Nfia, Nfic, Nfil3, Nfix, Nfkb1, Nfkbib,
Nfkbid, Nfkbiz, Nfs1, Nfx1, Nfxl1, Nfya, Nfyb, Ngrn, Nherf1, Nhp2, Niban1, Niban2, Nid2, Nif3l1, Nifk, Nin, Ninj1, Ninj2, Ninl, Nip7, Nipa2, Nipbl, Nipsnap1, Nipsnap2, Nipsnap3b,
Nit1, Nit2, Nkain1, Nkapd1, Nkiras2, Nkrf, Nktr, Nle1, Nlgn2, Nlk, Nln, Nlrx1, Nmbr, Nme2, Nme5, Nme6, Nme7, Nme9, Nmi, Nmnat1, Nmral1, Nmrk1, Noa1, Noazfp, Noc2l,
Noc3l, Noc4l, Noct, Nol10, Nol12, Nol4l, Nol6, Nol7, Nol8, Nol9, Nom1, Nomo1, Nop14, Nop16, Nop2, Nop53, Nop56, Nop9, Nopchap1, Nos2, Nosip, Notch1, Npat, Npc1, Npc2,
Npcd, Npdc1, Npepl1, Npepps, Nphp1, Nphp4, Nploc4, Npm1, Nprl2, Nprl3, Nptn, Nptxr, Nqo1, Nr0b2, Nr1d1, Nr1d2, Nr1h3, Nr1i2, Nr2c2, Nr2f6, Nr3c2, Nr4a2, Nr4a3, Nr6a1, Nras,
Nrbp1, Nrdc, Nrde2, Nrf1, Nrg4, Nrros, Nrxn1, Nrxn2, Nsf, Nsl1, Nsmaf, Nsmce1, Nsmce2, Nsmce3, Nsmce4a, Nsrp1, Nsun2, Nsun3, Nsun5, Nsun6, Nsun7, Nt5c, Nt5c3, Nt5c3b, Nt5dc1,
Nt5dc3, Nt5m, Ntan1, Ntaq1, Nthl1, Ntmt1, Ntn3, Ntng2, Ntpcr, Nuak2, Nub1, Nubp1, Nubp2, Nubpl, Nucb1, Nucb2, Nucleolin, Nudc, Nudcd2, Nudt1, Nudt14, Nudt16l1, Nudt18, Nudt19, Nudt21,
Nudt22, Nudt4, Nudt5, Nudt6, Nudt7, Nudt8, Nudt9, Nuf2, Nup133, Nup153, Nup155, Nup188, Nup205, Nup210, Nup35, Nup37, Nup50, Nup54, Nup58, Nup85, Nup93, Nus1, Nvl, Nwd1, Nxf1,
Nxn, Nxpe3, Nxt2, Oaf, Oard1, Oas1b, Oas1c, Oas3, Oat, Oaz1, Obi1, Ocel1, Odad1, Odad3, Odf2, Odf2l, Odr4, Ogdh, Ogdhl, Ogfod1, Ogfod2, Ogg1, Ogt, Ola1, Opa1,
Opn1sw, Oprd1, Optc, Orai1, Orai3, Orc1, Orc2, Orc3, Orc4, Orc5, Orc6, Ormdl1, Ormdl3, Os9, Osbp2, Osbpl1a, Osbpl2, Osbpl5, Osbpl7, Osbpl8, Osbpl9, Oscar, Oscp1, Oser1, Osgep,
Osgin2, Ost4, Ostf1, Ostm1, Otos, Otub2, Otud1, Otud5, Otud6b, Otud7b, Ovca2, Oxa1l, Oxld1, Oxr1, Oxsm, Oxsr1, P2rx4, P2ry1, P2ry14, P2ry2, P4ha2, P4hb, Pa2g4, Pabir1, Pabpc1,
Pabpc1l, Pabpc4, Pacc1, Pacrg, Pacs1, Pacsin2, Paf1, Pafah1b1, Pafah1b2, Pafah1b3, Pafah2, Paics, Paip2, Paip2b, Pak1ip1, Pak2, Pak6, Pakap, Palb2, Palld, Pals2, Pan3, Pank1, Panx1, Papola,
Papolg, Papss1, Paqr3, Paqr4, Pard3, Pard6b, Parg, Parl, Parn, Parp10, Parp11, Parp2, Parp3, Parp4, Parp6, Parpbp, Parvb, Parvg, Pask, Patj, Patl1, Patz1, Pax5, Pax6, Pax9,
Paxbp1, Paxip1, Pbk, Pbrm1, Pbx3, Pbx4, Pbxip1, Pcbd1, Pcbd2, Pcbp1, Pcbp2, Pcbp4, Pcca, Pccb, Pcf11, Pcgf1, Pcgf2, Pcgf5, Pcid2, Pck2, Pclaf, Pcm1, Pcmt1, Pcmtd2, Pcna,
Pcnp, Pcnx4, Pcsk4, Pcsk9, Pctp, Pcx, Pcyox1, Pcyt1a, Pdcd11, Pdcd2l, Pdcd4, Pdcd5, Pdcd6, Pdcd6ip, Pdcd7, Pdcl, Pde12, Pde4a, Pde4c, Pde4dip, Pde6a, Pdhb, Pdia2, Pdia6, Pdik1l,
Pdk1, Pdk3, Pdlim5, Pdp1, Pdp2, Pdpk1, Pdpr, Pdrg1, Pds5a, Pds5b, Pdss1, Pdss2, Pdxk, Pdxp, Pdzd7, Peak1, Pear1, Pebp1, Pecr, Peds1, Pelo, Pemt, Per1, Pes1, Pet100,
Pet117, Pex1, Pex11a, Pex11b, Pex11g, Pex12, Pex13, Pex16, Pex19, Pex26, Pex5, Pex6, Pfdn4, Pfdn5, Pfkfb2, Pfkfb4, Pfkm, Pfkp, Pfn4, Pgam1, Pgam5, Pgap1, Pgap2, Pgbd5, Pgghg,
Pggt1b, Pgk1, Pgls, Pgm2l1, Pgm3, Pgrmc2, Pgs1, Phactr4, Phb2, Pheta1, Pheta2, Phf10, Phf13, Phf14, Phf19, Phf20, Phf20l1, Phf21a, Phf21b, Phf24, Phf3, Phf6, Phf7, Phf8, Phip,
Phka1, Phkg2, Phlda1, Phldb1, Phldb3, Phlpp1, Phospho1, Phospho2, Phrf1, Phtf2, Phykpl, Pias1, Pias2, Pias3, Pibf1, Picalm, Pick1, Pidd1, Pierce2, Piga, Pigb, Pigc, Pigf, Pigg, Pigh,
Pigk, Pigl, Pigm, Pigo, Pigq, Pigu, Pigv, Pigw, Pigx, Pigyl, Pigz, Pih1d1, Pih1d2, Pik3c3, Pik3ca, Pik3cb, Pik3cd, Pik3r2, Pik3r3, Pik3r4, Pik3r6, Pilrb2, Pim3, Pin1, Pinlyp,
Pip4k2a, Pip4k2b, Pip4k2c, Pip4p1, Pip5k1b, Pip5k1c, Pisd, Pithd1, Pitpnb, Pitpnc1, Pitpnm3, Pitrm1, Pitx3, Pjvk, Pkhd1l1, Pkig, Pklr, Pkn2, Pkn3, Pknox1, Pla2g12a, Pla2g15, Pla2g2c, Plaa, Plaat3,
Plag1, Plat, Plbd2, Plcd3, Plcg2, Pld6, Plec, Plek, Plek2, Plekha1, Plekha2, Plekha3, Plekha4, Plekha8, Plekhb2, Plekhf1, Plekhf2, Plekhh3, Plekhj1, Plekhm3, Plekho1, Plekho2, Plgrkt, Plin2, Plin3,
Plk3, Plod3, Plpp2, Plpp5, Plppr2, Plscr3, Plxna3, Plxnc1, Pmaip1, Pmm1, Pmm2, Pmpca, Pmpcb, Pms1, Pms2, Pnkd, Pnkp, Pnma1, Pnn, Pno1, Pnp, Pnpla2, Pnpla6, Pnpla7, Pnpla8,
Pnpo, Pnpt1, Poc1a, Poc1b, Poc5, Pogk, Poglut1, Pogz, Polb, Pold2, Pold3, Pole, Polg, Polh, Poli, Polk, Poll, Polm, Polq, Polr1b, Polr1c, Polr1e, Polr1g, Polr2a, Polr2b,
Polr2c, Polr2e, Polr2h, Polr2i, Polr2j, Polr2l, Polr3a, Polr3c, Polr3d, Polr3e, Polr3f, Polr3g, Polr3gl, Polr3h, Pom121, Pomgnt1, Pomp, Pomt1, Pon2, Pon3, Pop1, Pop4, Pop7, Popdc2, Por,
Porcn, Pou2f1, Pou2f2, Pou6f1, Ppa1, Ppa2, Ppan, Ppat, Ppcs, Ppdpf, Ppef2, Ppfia3, Ppfia4, Ppfibp2, Ppib, Ppid, Ppie, Ppig, Ppih, Ppil1, Ppil3, Ppil4, Ppil6, Ppip5k1, Ppm1a,
Ppm1b, Ppm1d, Ppm1g, Ppm1j, Ppm1k, Ppme1, Ppox, Ppp1cc, Ppp1r12b, Ppp1r12c, Ppp1r13l, Ppp1r14a, Ppp1r14b, Ppp1r15a, Ppp1r15b, Ppp1r16a, Ppp1r1b, Ppp1r35, Ppp1r37, Ppp1r3e, Ppp1r7, Ppp1r8, Ppp1r9b, Ppp2cb, Ppp2r1a,
Ppp2r3c, Ppp2r5a, Ppp2r5b, Ppp2r5c, Ppp2r5d, Ppp3ca, Ppp3r1, Ppp4c, Ppp4r2, Ppp4r3a, Ppp4r3b, Ppp5c, Ppp6r1, Pprc1, Ppt1, Pptc7, Ppwd1, Pradc1, Praf2, Prc1, Prcp, Prdm1, Prdm10, Prdm15, Prdx1,
Prdx2, Prdx3, Prdx4, Prdx5, Preb, Prelid1, Prelid3a, Prep, Prickle3, Prickle4, Prim1, Prim2, Prkab1, Prkaca, Prkacb, Prkag1, Prkag2, Prkar1a, Prkca, Prkcb, Prkcd, Prkce, Prkch, Prkci, Prkcsh,
Prkcz, Prkdc, Prkn, Prkra, Prkrip1, Prmt2, Prmt3, Prmt5, Prmt7, Prorp, Prox2, Prpf19, Prpf3, Prpf31, Prpf38a, Prpf38b, Prpf4, Prpf40a, Prpf6, Prps1l3, Prpsap1, Prr13, Prr14, Prr14l, Prr3,
Prrc1, Prrg2, Prss32, Prss36, Prtn3, Prxl2a, Prxl2c, Psap, Psd, Psip1, Pskh1, Psma2, Psma4, Psma5, Psma6, Psma7, Psmb1, Psmb10, Psmb3, Psmb4, Psmb7, Psmc1, Psmc2, Psmc3, Psmc4,
Psmd10, Psmd11, Psmd12, Psmd13, Psmd2, Psmd3, Psmd4, Psmd5, Psmd6, Psmd7, Psmd8, Psmd9, Psme1, Psme2, Psme3, Psme3ip1, Psmf1, Psmg2, Pspc1, Psph, Psrc1, Pstk, Pstpip1, Ptbp1, Ptcd1,
Ptch1, Ptdss2, Pten, Pter, Ptges2, Ptges3, Ptges3l, Ptgir, Ptk2b, Ptov1, Ptp4a3, Ptpa, Ptpdc1, Ptpn18, Ptpn23, Ptpn3, Ptpn4, Ptpn7, Ptpn9, Ptprn2, Ptrh1, Ptrh2, Pts, Pttg1, Pttg1ip,
Pum2, Pum3, Purb, Purg, Pus1, Pus10, Pus3, Pus7, Pusl1, Pwp2, Pxmp2, Pxmp4, Pxn, Pycr1, Pygl, Pygo2, Pyroxd1, Pyroxd2, Pyurf, Qars1, Qdpr, Qki, Qpctl, Qrich1, Qrsl1,
Qser1, Qsox1, Qtgal, Qtman, Qtrt1, Qtrt2, R3hcc1, R3hdm2, Rab10, Rab11fip1, Rab11fip2, Rab11fip4, Rab12, Rab13, Rab14, Rab18, Rab1a, Rab20, Rab21, Rab22a, Rab24, Rab28, Rab2a, Rab2b, Rab30,
Rab31, Rab33b, Rab35, Rab36, Rab37, Rab38, Rab39a, Rab3d, Rab3il1, Rab43, Rab5a, Rab5c, Rab7, Rab8a, Rab8b, Rabep2, Rabgap1, Rabgap1l, Rabggta, Rabggtb, Rabif, Rabl2, Rabl3, Rabl6, Rac2,
Rad1, Rad18, Rad23a, Rad23b, Rad50, Rad51, Rad51ap1, Rad51b, Rad51d, Rad54b, Rad54l, Rad54l2, Rad9b, Radx, Raf1, Rai1, Rai14, Ralgapa1, Ralgapa2, Ralgds, Raly, Ramac, Ramacl, Ranbp10, Ranbp3,
Ranbp9, Rangap1, Rangrf, Rap1b, Rap1gap, Rap1gds1, Rapgef1, Rapgef2, Rapgef3, Rapgef6, Rara, Rarg, Rars2, Rasa1, Rasa2, Rasal1, Rasal3, Rasgrf2, Rasgrp2, Rasgrp3, Rasgrp4, Rasl10a, Rasl11b, Rasl2-9, Rassf3,
Rassf5, Raver1, Rb1, Rb1cc1, Rbak, Rbbp5, Rbbp6, Rbck1, Rbfa, Rbis, Rbks, Rbm12b2, Rbm15b, Rbm17, Rbm18, Rbm19, Rbm22, Rbm25, Rbm26, Rbm28, Rbm3, Rbm33, Rbm38, Rbm39, Rbm4,
Rbm43, Rbm48, Rbm4b, Rbm5, Rbm8a, Rbmx2, Rbmxl1, Rbsn, Rcan1, Rcan3, Rcbtb1, Rcc1, Rcc1l, Rcc2, Rce1, Rchy1, Rcl1, Rcn2, Rcn3, Rcor2, Rcor3, Rcsd1, Rdh11, Rdh13, Rdh5,
Rdm1, Rec114, Recql, Recql4, Recql5, Reep2, Reep4, Reep6, Relb, Relch, Relt, Repin1, Reps2, Rer1, Rest, Retreg2, Retreg3, Retsat, Rev1, Rexo1, Rexo2, Rexo4, Rexo5, Rfc3, Rfc4,
Rfc5, Rfesd, Rfk, Rft1, Rftn1, Rfx1, Rfx2, Rfx7, Rfxank, Rfxap, Rgcc, Rgl1, Rgs1, Rgs12, Rgs14, Rgs19, Rgs2, Rhbdd3, Rhd, Rheb, Rhebl1, Rhoa, Rhobtb1, Rhoh, Rhpn1,
Ribc1, Ric8b, Rif1, Rin1, Rint1, Riok2, Riox1, Riox2, Ripk1, Ripk2, Ripor1, Ripor2, Rita1, Rlf, Rlim, Rmdn3, Rmi1, Rmi2, Rmnd1, Rmnd5a, Rmnd5b, Rmp64, Rnaseh2a, Rnaseh2c, Rnaset2a,
Rnaset2b, Rnd1, Rnd2, Rnf10, Rnf111, Rnf114, Rnf115, Rnf121, Rnf123, Rnf126, Rnf13, Rnf138, Rnf139, Rnf141, Rnf145, Rnf146, Rnf149, Rnf157, Rnf166, Rnf168, Rnf17, Rnf181, Rnf185, Rnf19a, Rnf212,
Rnf214, Rnf215, Rnf216, Rnf220, Rnf227, Rnf25, Rnf26, Rnf31, Rnf4, Rnf44, Rnf6, Rnf7, Rnf8, Rnft1, Rnft2, Rnh1, Rnpep, Rnpepl1, Rnps1, Ro60, Rogdi, Romo1, Ropn1l, Rpa3, Rpap1,
Rpap2, Rpap3, Rpf2, Rph3a, Rpia, Rpl10, Rpl11, Rpl12, Rpl13a, Rpl17, Rpl18, Rpl18a, Rpl19, Rpl21, Rpl22, Rpl22l1, Rpl23, Rpl23a, Rpl24, Rpl26, Rpl27, Rpl28, Rpl30, Rpl31, Rpl32,
Rpl34, Rpl35a, Rpl36, Rpl36a, Rpl37, Rpl39, Rpl41, Rpl5, Rpl6, Rpl7l1, Rpl9, Rplp0, Rplp1, Rpn2, Rpp25l, Rpp30, Rpp38, Rpp40, Rprd1b, Rprd2, Rps11, Rps14, Rps15, Rps15a, Rps16,
Rps17, Rps19, Rps19bp1, Rps20, Rps21, Rps25, Rps26, Rps27, Rps27l, Rps29, Rps3, Rps3a1, Rps4x, Rps6ka1, Rps6ka2, Rps6ka4, Rps6ka5, Rps6kb1, Rps6kc1, Rps7, Rps8, Rps9, Rpsa, Rptor, Rpusd1,
Rpusd2, Rpusd4, Rragc, Rrbp1, Rreb1, Rrm1, Rrm2, Rrm2b, Rrn3, Rrp1, Rrp12, Rrp15, Rrp1b, Rrp7a, Rrp9, Rrs1, Rsf1, Rsl1, Rsph1, Rsph3a, Rsph3b, Rspry1, Rsrc2, Rsrp1, Rtca,
Rtcb, Rtel1, Rtf1, Rtf2, Rtkn2, Rtn2, Rtn4, Rtn4ip1, Rtn4rl1, Rubcn, Rubcnl, Rufy1, Rufy2, Rufy3, Rundc1, Rundc3a, Rusc1, Rusf1, Ruvbl1, Ruvbl2, Rwdd1, Rwdd2a, Rwdd2b, Ryk, S100a1,
S100a10, S100a11, Saal1, Sack1g, Sack1h, Sacm1l, Sae1, Safb, Safb2, Sall3, Samd1, Samd15, Samm50, Sanbr, Sap30, Sap30bp, Sar1b, Saraf, Sardh, Sarm1, Sarnp, Sars1, Sars2, Sart3, Sash3,
Sass6, Sat1, Satb2, Sav1, Saxo2, Saxo4, Saxo6, Saysd1, Sbf1, Sbk1, Sbno1, Sbno2, Sc5d, Scaf11, Scai, Scamp5, Scand1, Scap, Scarb1, Scarb2, Sccpdh, Scd2, Scfd2, Sclt1, Scnm1,
Sco1, Sco2, Scp2, Scrib, Scrt1, Scrt2, Scyl2, Sdad1, Sdc1, Sdcbp, Sdccag8, Sde2, Sdf4, Sdhaf3, Sdhc, Sdr39u1, Sdr42e1, Sec11a, Sec13, Sec14l1, Sec14l2, Sec16a, Sec16b, Sec22a, Sec22b,
Sec22c, Sec23a, Sec23ip, Sec24a, Sec24b, Sec24c, Sec31a, Sec61a1, Sec61a2, Sec61g, Sec62, Sec63, Secisbp2, Secisbp2l, Selenbp1, Selenoh, Selenok, Selenom, Selenos, Selenow, Selplg, Sema3b, Sema4a, Sema4b, Sema4d,
Sema6c, Senp1, Senp2, Senp3, Senp6, Senp7, Sephs1, Sephs2, Sepsecs, Septin1, Septin11, Septin6, Septin8, Septin9, Serac1, Serbp1, Serf2, Sergef, Serhl, Serinc3, Serinc4, Serp1, Serpinb1a, Serpinb6a, Serpinf1,
Sertad2, Sesn1, Set, Setd1b, Setd2, Setd3, Setd6, Setd7, Setx, Sez6, Sez6l2, Sf1, Sf3a2, Sf3a3, Sf3b1, Sf3b3, Sf3b4, Sf3b6, Sfi1, Sfpq, Sfr1, Sft2d1, Sfxn1, Sfxn3, Sfxn4,
Sfxn5, Sgk1, Sgk3, Sgms1, Sgo1, Sgpl1, Sgpp1, Sgsh, Sgta, Sgtb, Sh2b1, Sh2b3, Sh2d1b1, Sh2d2a, Sh2d3c, Sh2d5, Sh3bgrl, Sh3bgrl3, Sh3bp1, Sh3bp2, Sh3bp5, Sh3glb1, Sh3glb2, Sh3kbp1, Sh3pxd2b,
Sh3yl1, Sharpin, Shb, Shc1, Shcbp1, Shcbp1l, Shfl, Shisa5, Shld2, Shoc2, Shox2, Shprh, Siae, Siah1a, Siah1b, Siah2, Sidt2, Sigmar1, Sik1, Sik3, Sike1, Sil1, Simc1, Sipa1, Sipa1l1,
Sipa1l3, Sir2l1, Siral2, Sirt1, Sirt3, Sirt4, Sirt6, Sirt7, Siva1, Six4, Ska1, Ska3, Ski, Skic3, Skic8, Skil, Skp2, Sla, Slain2, Slamf8, Slamf9, Slc10a7, Slc11a2, Slc12a2, Slc12a4,
Slc12a7, Slc12a9, Slc15a3, Slc16a10, Slc16a3, Slc16a6, Slc17a5, Slc17a9, Slc19a2, Slc1a3, Slc1a4, Slc1a5, Slc20a1, Slc22a21, Slc22a3, Slc25a12, Slc25a13, Slc25a16, Slc25a17, Slc25a19, Slc25a22, Slc25a25, Slc25a26, Slc25a28, Slc25a29,
Slc25a3, Slc25a35, Slc25a36, Slc25a39, Slc25a4, Slc25a40, Slc25a42, Slc25a44, Slc25a45, Slc25a46, Slc25a5, Slc25a51, Slc25a53, Slc26a1, Slc26a11, Slc26a2, Slc26a6, Slc27a4, Slc29a2, Slc2a3, Slc2a6, Slc2a8, Slc2a9, Slc30a1, Slc30a5,
Slc30a6, Slc30a7, Slc31a1, Slc31a2, Slc33a1, Slc33a2, Slc35a1, Slc35a2, Slc35a3, Slc35a5, Slc35b1, Slc35b2, Slc35b3, Slc35b4, Slc35c1, Slc35d1, Slc35e1, Slc35e3, Slc35f5, Slc35h1, Slc36a1, Slc37a3, Slc38a1, Slc38a10, Slc38a12,
Slc38a2, Slc38a9, Slc39a11, Slc39a13, Slc39a14, Slc39a3, Slc39a6, Slc39a8, Slc39a9, Slc3a2, Slc41a1, Slc43a1, Slc43a2, Slc45a4, Slc49a4, Slc4a1ap, Slc4a2, Slc4a7, Slc4a8, Slc51a, Slc52a3, Slc5a11, Slc5a3, Slc5a6, Slc60a1,
Slc60a2b, Slc61a1, Slc66a1, Slc67a1, Slc68a1, Slc68a2, Slc6a3, Slc6a6, Slc71a2, Slc7a11, Slc7a4, Slc7a5, Slc7a6, Slc7a6os, Slc7a7, Slc8b1, Slc9a1, Slc9b2, Slco3a1, Slco4a1, Slco5a1, Slfn14, Slfn3, Slirp, Slk,
Slmap, Sltm, Slu7, Slx1b, Slx4, Slx9, Smad2, Smad3, Smad4, Smad5, Smad6, Smad7, Smagp, Smap2, Smarca4, Smarca5, Smarcd1, Smarcd2, Smarce1, Smc1a, Smc3, Smdt1, Smg1, Smg5, Smg7,
Smg9, Smim1, Smim10l1, Smim11, Smim12, Smim13, Smim14, Smim19, Smim26, Smim3, Smim5, Smim7, Smndc1, Smpd1, Smpd2, Smpd3, Smpd4, Smpdl3b, Sms, Smu1, Smurf2, Smyd5, Snai1, Snap47, Snapc1,
Snapc2, Snapc3, Snapc4, Snapc5, Snapin, Snd1, Snf8, Snip1, Snrnp200, Snrnp25, Snrnp27, Snrnp40, Snrnp48, Snrnp70, Snrpa, Snrpb, Snrpb2, Snrpd2, Snrpd3, Snrpg, Sntb2, Sntg1, Snu13, Snupn, Snw1,
Snx1, Snx11, Snx12, Snx13, Snx14, Snx17, Snx18, Snx20, Snx25, Snx29, Snx32, Snx33, Snx5, Snx8, Soat2, Socs1, Socs2, Socs3, Socs5, Socs7, Son, Sorbs1, Sord, Sos1, Sos2,
Sowaha, Sox12, Sp100, Sp110, Sp2, Sp6, Spaca6, Spag4, Spag8, Spag9, Spata1, Spata17, Spata2, Spata24, Spata32, Spata6, Spata7, Spats1, Spc25, Spcs1, Spcs2, Spdl1, Spdye4b, Specc1, Specc1l,
Spef1, Spef1l, Spef2, Speg, Sphk1, Sphk2, Spi1, Spice1, Spink10, Spire2, Spn, Spns1, Spns2, Spout1, Sppl3, Spr, Spred1, Spred2, Spring1, Sprtn, Spryd4, Spsb3, Sptbn1, Sptbn4, Sptlc1,
Sptlc2, Spty2d1, Sqle, Srbd1, Srcap, Srcin1, Srd5a1, Srd5a3, Srebf1, Srek1ip1, Srf, Srgap2, Srgap3, Srgn, Srl, Srp14, Srp68, Srp72, Srp9, Srpra, Srprb, Srr, Srrd, Srrm1, Srrm3,
Srrt, Srsf11, Srsf2, Srsf4, Srxn1, Ss18, Ss18l1, Ss18l2, Ssb, Ssbp1, Ssbp2, Ssbp3, Ssc4d, Ssh2, Ssmem1, Ssr1, Ssr4, Ssrp1, St13, St3gal2, St3gal5, St6gal1, St6galnac3, St6galnac4, St6galnac6,
St7, St8sia4, Stag1, Stag2, Stam2, Stambpl1, Stard3, Stard3nl, Stard4, Stard5, Stard6, Stard9, Stat3, Stat5a, Steap3, Stil, Stim1, Stip1, Stk10, Stk11ip, Stk16, Stk25, Stk3, Stk32c, Stk36,
Stk4, Stk40, Stkld1, Stmn1, Stoml1, Stoml2, Stox1, Stpg1, Strada, Strap, Strip1, Strn3, Stt3b, Stx12, Stx18, Stx2, Stx4a, Stx8, Stxbp2, Stxbp4, Stxbp5l, Styk1, Styx, Sub1, Sucla2,
Suclg1, Suds3, Sufu, Sugct, Sugp2, Sugt1, Sult2b1, Sumf1, Sumo3, Supt3, Supt7l, Supv3l1, Surf1, Surf2, Surf4, Surf6, Susd1, Susd3, Susd6, Suv39h1, Suv39h2, Svop, Swap70, Swsap1, Syce2,
Syde2, Syf2, Syk, Sympk, Syn1, Syncrip, Syne2, Syne3, Syngap1, Syngr1, Synj1, Synj2, Synj2bp, Synrg, Syp, Sypl1, Sys1, Syt14, Syt2, Syt5, Szt2, Tacc1, Tacc3, Taco1, Tada1,
Tada3, Taf1, Taf10, Taf12, Taf1a, Taf1b, Taf1c, Taf3, Taf4, Taf4b, Taf5, Taf5l, Taf6l, Taf8, Tagap, Tagln2, Tal1, Tamalin, Tank, Taok1, Taok2, Taok3, Tars1, Tas1r1, Tasor,
Tasp1, Tatdn3, Taz, Tbc1d1, Tbc1d10b, Tbc1d13, Tbc1d15, Tbc1d16, Tbc1d17, Tbc1d19, Tbc1d2, Tbc1d20, Tbc1d22a, Tbc1d23, Tbc1d24, Tbc1d25, Tbc1d32, Tbc1d5, Tbc1d7, Tbca, Tbccd1, Tbcd, Tbcel, Tbck, Tbk1,
Tbkbp1, Tbl1xr1, Tbl2, Tbl3, Tbp, Tbpl1, Tbrg1, Tbrg4, Tcam1, Tcea1, Tcea2, Tceal9, Tceanc2, Tcerg1, Tcf12, Tcf4, Tchp, Tcirg1, Tcn2, Tcof1, Tcp1, Tcp11l2, Tcta, Tctn1, Tctn3,
Tdg, Tdrd3, Tdrd7, Tdrp, Tec, Tecpr2, Tecr, Tef, Telo2, Ten1, Tent2, Tent4b, Tepsin, Terf2, Tesk1, Tesmin, Tet2, Tet3, Tex10, Tex2, Tex261, Tex264, Tex30, Tex9, Tfam,
Tfap4, Tfb1m, Tfb2m, Tfcp2l1, Tfdp2, Tfeb, Tfg, Tfip11, Tfpt, Tfr2, Tfrc, Tg, Tgds, Tgfa, Tgfb1, Tgfbr3, Tgfbrap1, Tgif1, Tgs1, Tha1, Thada, Thap1, Thap2, Thap4, Thbs3,
Them4, Themis2, Thg1l, Thnsl1, Thoc1, Thoc6, Thumpd3, Thyn1, Tial1, Ticam1, Ticrr, Tigd3, Tigd5, Tigit, Timcc, Timd2, Timeless, Timm10, Timm10b, Timm13, Timm17a, Timm22, Timm23, Timm44, Timm8a1,
Tinf2, Tiparp, Tipin, Tiprl, Tirap, Tjap1, Tk1, Tlcd1, Tlcd2, Tlcd3a, Tle1, Tle3, Tle4, Tle6, Tlk2, Tln1, Tlr6, Tm2d1, Tm2d2, Tm2d3, Tm7sf2, Tm9sf1, Tm9sf2, Tm9sf4, Tma16,
Tmbim1, Tmbim4, Tmbim6, Tmc6, Tmc8, Tmcc1, Tmcc2, Tmcc3, Tmco1, Tmco4, Tmed1, Tmed10, Tmed2, Tmed3, Tmed7, Tmed8, Tmed9, Tmem101, Tmem106a, Tmem106c, Tmem109, Tmem11, Tmem116, Tmem120a, Tmem120b,
Tmem123, Tmem126a, Tmem126b, Tmem127, Tmem129, Tmem131, Tmem131l, Tmem135, Tmem140, Tmem147, Tmem154, Tmem161a, Tmem161b, Tmem167, Tmem167b, Tmem168, Tmem169, Tmem175, Tmem177, Tmem179b, Tmem183a, Tmem184c, Tmem185a, Tmem186, Tmem19,
Tmem191, Tmem198, Tmem201, Tmem203, Tmem210, Tmem214, Tmem216, Tmem218, Tmem219, Tmem220, Tmem221, Tmem223, Tmem229b, Tmem230, Tmem232, Tmem237, Tmem240, Tmem242, Tmem243, Tmem25, Tmem256, Tmem258, Tmem259, Tmem260, Tmem267,
Tmem268, Tmem270, Tmem33, Tmem35b, Tmem38a, Tmem39a, Tmem41b, Tmem42, Tmem43, Tmem50a, Tmem53, Tmem59, Tmem60, Tmem63b, Tmem65, Tmem67, Tmem68, Tmem69, Tmem70, Tmem79, Tmem82, Tmem87a, Tmem9, Tmem97, Tmf1,
Tmigd3, Tmod3, Tmppe, Tmt1a, Tmub1, Tmx1, Tmx3, Tnfaip1, Tnfaip2, Tnfaip3, Tnfaip8, Tnfrsf13b, Tnfrsf13c, Tnfrsf14, Tnfrsf18, Tnfrsf1a, Tnfrsf22, Tnfrsf23, Tnfrsf8, Tnip1, Tnip3, Tnks2, Tnni2, Tnni3, Tnnt1,
Tnpo1, Tnrc6a, Tnrc6c, Tob1, Tob2, Togaram1, Tollip, Tom1l1, Tom1l2, Tomm20, Tomm22, Tomm40l, Tomm6, Tomt, Top1, Top1mt, Top2b, Top3b, Tor1a, Tor1aip1, Tor1aip2, Tor1b, Tor2a, Tor3a, Tox4,
Tpd52l2, Tpgs1, Tpgs2, Tph1, Tph2, Tpi1, Tpk1, Tpm3, Tpp1, Tppp, Tpra1, Tprg1l, Tpst1, Tpst2, Tpt1, Tpx2, Tra2a, Trabd, Tradd, Traf3, Traf3ip3, Traf6, Trafd1, Traip, Trak2,
Tram1, Trappc1, Trappc10, Trappc11, Trappc13, Trappc14, Trappc2, Trappc4, Trappc6a, Trappc6b, Trappc8, Trdmt1, Trex1, Triap1, Trib1, Trib2, Trib3, Trim11, Trim12c, Trim13, Trim14, Trim16, Trim17, Trim2, Trim21,
Trim23, Trim28, Trim32, Trim34a, Trim36, Trim44, Trim46, Trim56, Trim65, Triobp, Trip13, Trip4, Trir, Trit1, Trmo, Trmt1, Trmt10b, Trmt112, Trmt13, Trmt2b, Trmt44, Trmt6, Trmt61a, Trmu, Trnau1ap,
Trnp1, Trnt1, Trp53, Trp53bp1, Trp53i13, Trp53inp1, Trp53rka, Trp53rkb, Trpm1, Trpm2, Trpm4, Trpm5, Trpm7, Trpm8, Trpt1, Trpv2, Trub1, Trub2, Tsc1, Tsc2, Tsc22d1, Tsc22d2, Tsc22d4, Tsen15, Tsen2,
Tsen34, Tsen54, Tsg101, Tsga10, Tshz1, Tsn, Tsnax, Tsnaxip1, Tspan18, Tspan3, Tspan32, Tspan4, Tspan5, Tspear, Tspyl1, Tspyl2, Tspyl3, Tsr1, Tsr2, Tssc4, Tst, Tstd2, Ttbk2, Ttc1, Ttc12,
Ttc13, Ttc14, Ttc16, Ttc17, Ttc27, Ttc32, Ttc38, Ttc39a, Ttc39b, Ttc4, Ttc41, Ttc5, Ttc7, Ttc9c, Ttf1, Ttf2, Tti1, Tti2, Ttk, Ttll1, Ttll10, Ttll11, Ttll12, Ttll13, Ttll4,
Ttll5, Ttll9, Ttpal, Ttyh2, Tuba1b, Tuba4a, Tubb2a, Tubb2b, Tubb3, Tubb4b, Tubb6, Tubd1, Tube1, Tubg2, Tubgcp2, Tubgcp3, Tubgcp4, Tubgcp5, Tubgcp6, Tufm, Tuft1, Tulp3, Tulp4, Tusc2, Tut1,
Tut4, Tut7, Tvp23b, Twf1, Twnk, Txlnb, Txlng, Txn2, Txndc11, Txndc12, Txndc15, Txndc16, Txndc9, Txnip, Txnl1, Txnl4a, Txnl4b, Txnrd1, Tyms, Tyrobp, Tysnd1, Tyw1, Tyw2, Tyw3, Tzmp1,
U2af1, U2af2, Uap1, Uap1l1, Uba1, Uba2, Uba3, Uba5, Uba52, Uba6, Uba7, Ubac1, Ubac2, Ubald1, Ubald2, Ubap2l, Ubb, Ubc, Ube2b, Ube2c, Ube2d2a, Ube2d3, Ube2e1, Ube2e3, Ube2f,
Ube2g2, Ube2i, Ube2j2, Ube2k, Ube2l3, Ube2n, Ube2o, Ube2q1, Ube2q2, Ube2r2, Ube2v1, Ube2v2, Ube2z, Ube3a, Ube3d, Ubfd1, Ubl3, Ubl7, Ublcp1, Ubr1, Ubr3, Ubr4, Ubr5, Ubr7, Ubtd2,
Ubxn1, Ubxn10, Ubxn11, Ubxn2b, Ubxn4, Ubxn7, Ubxn8, Uchl3, Uchl5, Uck1, Uckl1, Ucp2, Ufl1, Ufm1, Ufsp1, Ufsp2, Ugdh, Uggt1, Uggt2, Ugp2, Uhmk1, Uhrf1, Uhrf2, Uimc1, Ulbp1,
Ulk1, Ulk2, Unc119b, Unc13a, Unc13d, Unc45a, Unc50, Unc5cl, Unc93b1, Ung, Upf3a, Uqcc1, Uqcc2, Uqcc3, Uqcc4, Uqcc6, Uqcr11, Uqcrb, Uqcrc1, Uqcrc2, Uqcrh, Uqcrq, Urb1, Urb2, Urod,
Uros, Usb1, Use1, Usf1, Usf2, Uso1, Usp1, Usp10, Usp12, Usp14, Usp15, Usp18, Usp2, Usp20, Usp22, Usp28, Usp3, Usp30, Usp31, Usp32, Usp34, Usp37, Usp38, Usp39, Usp4,
Usp40, Usp42, Usp46, Usp49, Usp5, Usp53, Usp6nl, Usp8, Uspl1, Utp14a, Utp18, Utp20, Utp23, Utp25, Utp3, Utp6, Uvrag, Uvssa, Uxs1, Uxt, Vamp1, Vamp2, Vamp4, Vamp5, Vapa,
Vash2, Vasp, Vav1, Vcf2, Vcl, Vcpip1, Vdac1, Vdac2, Vegfa, Vegfb, Vezt, Vgf, Vgll4, Vill, Vipas39, Vkorc1, Vkorc1l1, Vmac, Vmn1r4, Vmp1, Vpreb1a, Vps11, Vps13a, Vps13b, Vps13d,
Vps16, Vps18, Vps25, Vps26b, Vps28, Vps29, Vps33a, Vps35, Vps35l, Vps36, Vps37a, Vps37b, Vps37c, Vps37d, Vps39, Vps41, Vps45, Vps4a, Vps4b, Vps50, Vps51, Vps53, Vps72, Vps9d1, Vrk1,
Vrk2, Vrk3, Vsir, Vta1, Vti1b, Vwa8, Vwf, Wac, Wapl, Wars1, Was, Wasf1, Washc2, Washc4, Washc5, Wbp11, Wbp1l, Wdfy1, Wdfy2, Wdfy4, Wdpcp, Wdr1, Wdr11, Wdr12, Wdr13,
Wdr17, Wdr18, Wdr19, Wdr24, Wdr25, Wdr3, Wdr31, Wdr35, Wdr38, Wdr4, Wdr41, Wdr43, Wdr45, Wdr45b, Wdr48, Wdr5, Wdr53, Wdr54, Wdr55, Wdr59, Wdr5b, Wdr7, Wdr70, Wdr73, Wdr76,
Wdr77, Wdr83, Wdr83os, Wdr89, Wdr90, Wdr91, Wdr93, Wdtc1, Wee1, Wfdc3, Whamm, Whrn, Wipf1, Wipf2, Wipi1, Wipi2, Wiz, Wnt10a, Wnt10b, Wrap53, Wrap73, Wrn, Wrnip1, Wsb1, Wtap,
Wwox, Wwp1, Xab2, Xaf1, Xbp1, Xkr5, Xkr8, Xndc1, Xntrpc, Xpa, Xpc, Xpnpep1, Xpnpep2, Xpnpep3, Xpo4, Xpo5, Xpo6, Xpo7, Xpot, Xpr1, Xrcc1, Xrcc2, Xrcc4, Xrn1, Xrra1,
Xylt2, Yae1d1, Yars2, Ybx1, Ydjc, Yeats2, Yif1a, Yif1b, Yipf2, Yipf3, Yipf5, Yipf6, Yjefn3, Yju2, Yju2b, Ykt6, Yme1l1, Yod1, Ypel1, Ypel3, Ypel5, Yrdc, Ythdc1, Ythdf1, Ythdf3,
Ywhae, Ywhag, Ywhaq, Ywhaz, Zbed3, Zbed4, Zbed6, Zbtb11, Zbtb17, Zbtb18, Zbtb2, Zbtb20, Zbtb21, Zbtb24, Zbtb26, Zbtb32, Zbtb33, Zbtb35, Zbtb38, Zbtb39, Zbtb43, Zbtb49, Zbtb6, Zbtb7a, Zbtb7b,
Zbtb9, Zc2hc1a, Zc2hc1c, Zc3h10, Zc3h11a, Zc3h12a, Zc3h13, Zc3h14, Zc3h18, Zc3h3, Zc3h4, Zc3hav1l, Zc3hc1, Zcchc10, Zcchc17, Zcchc9, Zcwpw1, Zdhhc12, Zdhhc16, Zdhhc20, Zdhhc21, Zdhhc23, Zdhhc24, Zdhhc3, Zdhhc4,
Zdhhc9, Zeb1, Zeb2, Zer1, Zfand2a, Zfat, Zfc3h1, Zfp1003, Zfp1004, Zfp1005, Zfp101, Zfp106, Zfp119b, Zfp141, Zfp142, Zfp146, Zfp148, Zfp160, Zfp169, Zfp182, Zfp184, Zfp189, Zfp202, Zfp207, Zfp212,
Zfp213, Zfp219, Zfp235, Zfp239, Zfp24, Zfp248, Zfp251, Zfp26, Zfp260, Zfp263, Zfp267, Zfp27, Zfp275, Zfp276, Zfp277, Zfp28, Zfp280d, Zfp281, Zfp282, Zfp287, Zfp292, Zfp316, Zfp319, Zfp335, Zfp346,
Zfp35, Zfp354c, Zfp36, Zfp367, Zfp369, Zfp36l1, Zfp36l2, Zfp384, Zfp386, Zfp395, Zfp398, Zfp40, Zfp408, Zfp41, Zfp426, Zfp428, Zfp438, Zfp444, Zfp449, Zfp455, Zfp456, Zfp458, Zfp46, Zfp473, Zfp507,
Zfp51, Zfp511, Zfp512, Zfp512b, Zfp513, Zfp526, Zfp560, Zfp568, Zfp580, Zfp593, Zfp595, Zfp597, Zfp598, Zfp599, Zfp60, Zfp605, Zfp609, Zfp617, Zfp62, Zfp623, Zfp637, Zfp639, Zfp646, Zfp65, Zfp652,
Zfp655, Zfp661, Zfp664, Zfp667, Zfp668, Zfp672, Zfp688, Zfp696, Zfp7, Zfp703, Zfp706, Zfp707, Zfp708, Zfp709, Zfp710, Zfp715, Zfp729a, Zfp729b, Zfp738, Zfp74, Zfp740, Zfp746, Zfp747, Zfp747l1, Zfp748,
Zfp758, Zfp759, Zfp764, Zfp764l1, Zfp777, Zfp784, Zfp800, Zfp809, Zfp82, Zfp821, Zfp825, Zfp830, Zfp839, Zfp84, Zfp846, Zfp85, Zfp850, Zfp865, Zfp866, Zfp867, Zfp868, Zfp87, Zfp871, Zfp874a, Zfp874b,
Zfp882, Zfp90, Zfp933, Zfp94, Zfp940, Zfp944, Zfp946, Zfp947, Zfp948, Zfp949, Zfp950, Zfp956, Zfp958, Zfp961, Zfp971, Zfp974, Zfpl1, Zfpm1, Zfyve1, Zfyve16, Zfyve19, Zfyve26, Zfyve27, Zgpat, Zgrf1,
Zhx3, Zkscan1, Zkscan14, Zkscan17, Zkscan3, Zkscan5, Zkscan6, Zkscan8, Zmat2, Zmiz2, Zmpste24, Zmym1, Zmym4, Zmym6, Zmynd10, Zmynd11, Zmynd12, Zmynd19, Zmynd8, Znfx1, Zng1, Znhit1, Znhit2, Znhit3, Znhit6,
Znrd2, Znrf3, Zpr1, Zranb1, Zranb3, Zrsr2, Zrsr2-ps1, Zscan12, Zscan2, Zscan21, Zscan22, Zscan25, Zscan26, Zscan29, Zswim1, Zswim2, Zswim3, Zswim4, Zswim8, Zswim9, Zup1, Zw10, Zwilch, Zwint, Zxdc,
Zzz3
